# Fliedner-Zweier syndrome

Organism: Homo sapiens
Source: GenCC gene-disease validity submissions

Genes (1):
- SCAF4 (SR-related CTD associated factor 4): strong (autosomal dominant, PanelApp Australia) PMID:32730804; strong (autosomal dominant, G2P) PMID:32730804 PMID:36333968

Identifier: MONDO:0957787
